Organism: Mus musculus
Source: miEAA, GO Annotations indirect mature

microRNAs (47):
mmu-let-7b-5p mmu-miR-129-5p mmu-miR-136-5p mmu-miR-137-3p mmu-miR-138-5p mmu-miR-146b-5p mmu-miR-155-5p mmu-miR-15a-5p mmu-miR-17-5p mmu-miR-188-5p mmu-miR-195a-5p mmu-miR-199a-5p mmu-miR-19b-3p mmu-miR-200a-3p mmu-miR-200b-3p mmu-miR-200c-3p mmu-miR-204-5p mmu-miR-208a-5p mmu-miR-211-5p mmu-miR-214-3p mmu-miR-217-5p mmu-miR-22-3p mmu-miR-26a-5p mmu-miR-29b-3p mmu-miR-301b-3p
mmu-miR-30e-5p mmu-miR-3101-5p mmu-miR-323-3p mmu-miR-340-5p mmu-miR-3473d mmu-miR-34a-5p mmu-miR-3967 mmu-miR-425-5p mmu-miR-429-3p mmu-miR-466d-5p mmu-miR-466i-5p mmu-miR-466k mmu-miR-466l-3p mmu-miR-466l-5p mmu-miR-5101 mmu-miR-5121 mmu-miR-674-5p mmu-miR-683 mmu-miR-686 mmu-miR-7b-5p mmu-miR-9-5p mmu-miR-92a-3p

microRNA set: ESC/E(Z) complex (GO:0035098)
